Compound: Fasudil hydrochloride
Species: Homo sapiens
Database: DSigDB
Evidence: ChEMBL activity

Targets (3):
- ATAD5 (ATPase family AAA domain containing 5): Potency 10322.5 nM
- HTT (huntingtin): Potency 12589.3 nM
- KDM4A (lysine demethylase 4A): Potency 89125.1 nM
